# reproductive system phenotype

Organism: Mus musculus (genes given as human orthologs)
Source: Harmonizome dataset MPO Gene-Phenotype Associations
Set type: phenotype
Association: gene-phenotype associations from phenotyping studies of knockout mice
Measurement: association by various assays depending on phenotype

Genes (1434):
POU5F2, GNRHR, GSX1, TDRD6, PRMT1, CLCN1, SFTPC, ACVR2A, BRCA2, SLC12A6, PSIP1, GPX4, BBS4, CBL, RAD18, CXCL14, AGR2, NKD2, HK1, UPF1, ANKH, HTR2B, SMAD3, ADCY10, SOCS5,
STK39, RAMP2, KLF5, AURKB, CD46, DKKL1, GPX5, ACP3, CSNK2A2, BDKRB2, NFIA, CLDN11, MOS, POMGNT1, SPINK2, PGM3, ACSL4, PKD1, NR5A1, KMT2C, BAX, FOXL2, SHARPIN, EGR4, LGR4,
HERC4, GABRG2, CXCR2, AGTPBP1, RELB, SRC, SYCE1, EGR1, BCL2L1, CCDC159, UBR2, ATXN7, HMGB2, INHA, REC8, ASZ1, LIG4, ADRA2B, DNMT1, PTGFR, TTLL5, MITF, EIF4H, PIN1, EOMES,
DMRTC2, KRT14, RCAN1, BAZ1B, SAT1, GATM, PPARD, FOXA2, TNF, GNPTAB, TGFB1, JUND, CTNNA2, ADM, HNF1A, LMX1A, PGK2, CREB3L4, SLC13A1, RARA, NFKB2, MLH1, VDR, MAK, HORMAD1,
SMC1B, CLCN2, PIWIL2, SUN1, ZFX, CAMK4, CSTF2T, SPMAP2, TP53BP1, FANCG, STK11, ANPEP, PLAU, DHH, ACOX1, NPEPPS, AMBP, FANCL, MBD2, NPY1R, ATCAY, NRIP1, TGFBR3, OLFM1, SYCP3,
ELK1, SLC9A3, SYT7, MST1R, ERCC1, TGFB2, SYCE2, MBTPS1, SCYL1, MAP1B, WIPF3, SMARCB1, USF2, DYNLT2B, PEX3, SYCP1, CHST8, SNAI2, HOXD11, PAFAH1B1, KIF18A, CKS2, CBX2, E2F6, CUL4A,
RTP1, ARNT, CTCFL, NCOA2, CCND1, PLA2G3, CAPN3, SULF2, MAGEL2, RTP2, PLA2G6, MND1, RLN1, USP1, PTGS1, IL15, FOXO3, DYNLT2, DNAJC6, DMBX1, HAND1, SLC9A2, PPARG, RAP1B, IFNGR1,
LEP, SPAG6, ZGLP1, COPS2, ARL4A, CNBD2, ESR1, FUT1, KHDRBS3, POU4F3, HOXD13, SNRPE, NUPR1, SLX4, USP2, PRM1, NPR1, RSPH1, TYR, FSHR, ADCYAP1R1, NOBOX, PSMC3IP, SPPL3, CFTR,
NCOA6, DACT1, LCN2, KMT2A, MEOX2, EFNB2, BUB1, CACNB4, TNP2, ARHGDIB, WNT5A, PATZ1, LARP7, FABP9, GSTA4, UTP14C, ITGB7, HSPA4L, POMK, PROKR2, NKX2-1, SKP2, JAM3, SEC23IP, UBE2B,
STRA8, SMS, DDX20, RARG, CATSPER3, M1AP, NR2E1, NCOA3, FAM20C, NHERF1, GHRHR, PIWIL4, LRP8, SMCHD1, SHH, CACNA2D2, VASN, LHCGR, TNFSF11, KISS1, GALNTL5, NPC1, CASP3, WDR77, AFP,
PARP1, HELQ, E2F4, ZNF35, LPAR3, GJA1, CEP41, NXPH1, MKKS, PCSK1, GAL, WWTR1, TGIF1, RBP1, MAP3K4, ELOVL2, EHD4, SMPD1, ACR, DUOX2, GALP, DNAH11, ADA, OSR1, ADRA1B,
CHST15, GEM, HTR1B, OPRM1, PBX1, SLC26A4, IL1RN, BCL6, PCYT1A, PGD, KISS1R, APOB, JMJD1C, BOLL, CBS, THBS1, DHX58, KCNMA1, PORCN, ZBTB7B, CASK, TDRD1, NRK, ADCYAP1, PCNA,
HOXD10, NLRP3, BGLAP, ALKBH1, NHLH2, ABCB4, FGFR3, ITGB1, NSUN2, KHDRBS1, AKT2, NPR2, TEX11, MIR9-3, ASPM, PPP1R13L, P2RX1, TRPM6, TEKT2, LRP2, SRD5A1, RBP4, CYP26B1, ATF4, USP42,
NAT1, BBS1, DYNC1H1, LRP6, SOHLH1, ARID5B, BCKDK, CDK5RAP2, CENPB, IL2RG, SFRP1, ACE, MPST, CLIC4, SLC4A2, SLC30A1, HOXA11, ACRBP, SCG5, EYA1, HSF2, SMCP, UBE2Q1, SYT2, NACC1,
CSF1R, DMD, SELENBP1, HSP90AA1, SPAG16, IL4, RNF8, PRDX4, DNMT3L, RIF1, SALL4, AIRE, GABRD, AK7, ZFP42, CD59, LBH, CCNA1, PLG, ADAMTS2, ODF2, SHANK1, PEA15, GPD2, SOX2,
NRTN, MNS1, FEM1B, CA2, SH3PXD2B, CDKN1B, LIN28A, TBX15, RBM44, NRP2, FOXN1, ABL2, ITGB3, ALMS1, NME5, GRN, ZAN, ZPBP, SEPTIN10, NDUFS6, NDC1, SNAP25, MSI2, SPESP1, MYC,
CIB1, SLIRP, ZNF384, DHCR24, FXR1, CEBPA, ZBTB16, ADORA2B, FREM2, DEDD, SOD1, DERL2, RABL2A, SHB, RNF41, AGO4, SULT1E1, ATN1, CTSV, DYNLRB2, UBAP2L, PEG3, TNS2, FUT2, TLR6,
NLRP5, AKAP13, PSME4, NPM2, MRE11, BDNF, WNT4, GPR149, ID2, PANK2, SLC2A8, ZP3, SLC14A1, CPEB3, TRPV6, ATAD2B, LHFPL2, CDKN1A, DDX25, FYN, GRIN1, CTDNEP1, HMMR, FASLG, CALR3,
STYX, BMP15, IL2RB, BSCL2, ABCA1, TGM4, CALCRL, ADAMTS18, AP3B1, LIMK2, TRIM25, BSG, NOG, SPTA1, EN2, SCN1A, NECTIN2, PA2G4, SOX8, JAG2, CLGN, OTX2, MAD2L2, SBF1, CD44,
MGAT2, GRID2, RINT1, PRSS21, NBN, LAMC1, PLA2G4A, LIF, RET, AAAS, KALRN, MDC1, NOS2, NR2C2, ETNK2, GBA2, MCL1, BRK1, CYP19A1, NOS3, PEPD, EAF2, NAT2, AKR1C3, DDR1,
DIO3, SERPINA5, BRCA1, INKA1, ZNF143, MAPK1, FSHB, CXCR4, NOS1, VEZT, ACHE, B3GNT5, CATSPER2, GTF2A1, SLC7A7, L1CAM, MANBA, DMRT3, RELN, MGRN1, LHX3, AXIN1, CDO1, SGPL1, GADD45G,
HOOK1, KATNAL1, HSPA2, BECN1, STAG3, FGF10, B3GALNT1, TERB1, PRF1, MOV10L1, HORMAD2, EWSR1, DKC1, CGA, PDILT, KDM3A, EIF4G3, BAD, FST, CATSPERD, CCDC169-SOHLH2, SLC2A3, H1-7, CPEB1, SLC14A2,
CD320, CNOT7, TMPRSS6, SPIN1, MAN2A2, PSEN1, LNPK, QKI, MFGE8, FBXO47, KLHL10, KCNN3, NECTIN3, PIK3CA, DNAJA1, CAPZA3, IFNG, HMGA2, ADAM1A, TNFRSF11A, KDM4D, KY, MTA2, EIF2S2, CR1L,
TINF2, WT1, NPHP1, GFUS, NPPC, ODF1, PRDM1, LDB1, SLC6A6, TASP1, TP53, AQP1, OCLN, PKDREJ, RBM5, SLC19A1, DPPA3, CST3, LRPAP1, CLIP1, KDM1B, SCMH1, PUM2, CCND2, CIRBP,
TEKT3, INHBA, TP63, RAD51C, TBXT, HJV, SESTD1, MPP1, HLA-DQB1, MTF2, CHRNA7, NEK1, CDKN1C, HYDIN, CLCN3, ATAT1, SCRIB, ELAVL4, ZNF613, PRKG1, SPTB, DIDO1, CDC14B, PMP22, CDC20,
SPAM1, F10, CBX3, HR, VEGFA, LHX9, GDF7, RPL38, CACNA1A, LARGE1, CAMK2G, PAPOLB, BMP8B, SNORD50B, TSIX, MARK2, FES, TCL1A, MEIG1, DDR2, DAZAP1, CHUK, MEN1, LAMP2, ACSBG1,
LPIN1, BUB1B, CHTF18, ROS1, CTNNB1, PCYT1B, EDA, TIPARP, CDH1, PAX2, LIPC, SPRED2, FOXC1, MAP2, CABLES1, PTS, PEX7, PTP4A2, UBE3A, LOXL1, MAP7, BRDT, YBX3, TUBB2B, CRTC1,
RAD23B, TBX3, CDKN2C, WDR48, HSPA5, KCNN2, CASP2, WNT7A, TTPA, TCF3, KRT8, DND1, AREG, UBE3B, NEURL1, SLC34A1, GAPDHS, SLC22A5, FANCM, MMP14, HMX3, SOX3, TNFAIP6, DLGAP5, STAM,
TERC, SH2D3C, TAS1R1, KRT19, CIT, NFATC3, INPP5B, EPHB6, EN1, GALNT3, SCARA5, ARSB, LMTK2, PRLR, TMPRSS11A, ARX, VDAC3, CDC25B, ATM, TMPRSS2, UBE2D2, SERPINE2, F2R, GTSF1, MAP3K2,
UACA, MYO6, FMN2, SEPTIN4, RANBP9, PDCD4, AP3D1, FZD1, ETV4, KRAS, CIMAP3, LRAT, PLTP, SPAG9, DMTF1, PPP1CC, KLF3, CPAP, GABRA1, MC4R, POLG, GLRB, DSE, GTF2I, NRG1,
GRHL2, PI4K2A, RAB25, MERTK, TRIM32, ADAMTS1, BMAL1, LACTB2, DPCD, PABPN1L, APLNR, TEX12, TNP1, GATA5, ZC3HC1, OXTR, DCX, RXFP1, KITLG, NR0B1, SPAST, ADIPOR2, ZP1, SFRP4, SLC9A8,
PDE4D, TOP3B, BCL2, MEI1, LSR, MKS1, IP6K1, DMRT1, NR0B2, WNT3A, XIST, PRDM14, RXFP2, NKX3-1, MDM2, KIT, CEBPB, GMCL1, GUSB, SLC9A1, AQP8, F13A1, DCN, SIRT6, SLC11A2,
IL13, CDC73, NR1H3, GNPAT, RANBP1, RAD21L1, DLG1, GRIA3, PRDM9, OOEP, ACADL, SMAD1, USP14, TBC1D4, FUS, HCST, BCS1L, DNAJC5, MAFB, RORA, EMC10, MLH3, VIP, LOC101929327, GNAO1,
MMP9, PPP1R3B, GCGR, EYA4, LHX1, PAX8, MYBL1, ABCA2, ARID4A, ALKBH5, LAMA2, KLHL20, TSSK6, MMEL1, C1orf56, CHST10, EDARADD, POU1F1, FBN1, AKAP12, KHDC3L, EPHB2, DGKA, TAF4B, KDF1,
CDK4, MARF1, IGFALS, SLC45A2, LMNA, H3-3A, HSPA4, SIAH1, PAIP2, RNF168, CCNE2, EFEMP1, PICK1, TET1, GLI3, FAS, TIMP1, INHBB, PLEKHA5, TIAL1, EVC, PLD6, ERCC2, CCNB1IP1, BMP4,
MMP12, PTPN11, SCD, KIF19, MECOM, NOTCH3, SEPTIN12, AQP2, ZIC3, HFM1, MCOLN3, LASP1, PTTG1, S1PR2, PIP5K1A, TYRP1, ELOVL4, TARBP2, PER1, ZFHX3, CSF2, RNF212, NKX1-1, GPR3, RNF17,
CAV1, LDHC, IL11RA, ALPG, PRKCE, GAMT, ADCY3, NCKAP1L, PCSK2, AURKC, STAT5B, GLB1, IRS4, PHF13, SAMD4A, PRNP, RORB, CPLX1, STAR, YWHAE, BCL2L2, KAT6A, GJA4, GAL3ST1, HCN2,
ANK1, PGR, DDO, TEX101, SAFB, PUM1, APC, HDAC2, SIRT1, PXMP2, FGFR2, TDRD9, ZAR1, AFF4, AKAP4, SMARCA2, MEFV, ANTXR1, TP73, MEP1B, BRWD1, TEX15, PTX3, OAZ3, BICC1,
ABCG5, AGFG1, E2F1, CIP2A, IGF2R, HOXB13, SOX9, PPARGC1A, AMH, CLN8, DSCAM, PLAG1, MPZ, PLA2G10, SERPINF1, PLCD4, FADS2, ZP2, ELAVL1, POR, ENO4, KCNU1, SLC25A31, INSL5, CSF1,
TBPL1, FBXO7, IDO1, RUNX1T1, RABGGTA, PABPC1L, SMAD7, ETV5, KATNB1, VIPR2, FHL5, ZNF830, EGFR, FOXP3, CELF3, ATP1A4, TAF7L, SYCP2, TMF1, CACNG8, SCARB1, SRY, ELMO1, TRIP13, PLIN2,
OCA2, SPATA22, NTRK2, INSL6, PRKAR1A, KL, PHYH, GHR, ROBO1, SPEF2, APEX1, SIX5, FIGLA, GDF5, MYO7A, PRM2, GDF9, SFN, ASPH, PDE3A, HBS1L, RYBP, RHCG, CLOCK, SURF1,
RDH10, DPY19L2, PRL, GABBR1, TBC1D20, PTEN, MECP2, RSPO1, DMRTA1, BBIP1, GNRH1, NPY4R, HSF1, RPS6KA3, C1GALT1, PAH, VRK1, BTRC, VGF, PPM1D, AKAP9, SERPINC1, STAT5A, EBF2, DRC5,
TRAF4, SH2B1, PSMC3, GSN, IMMP2L, FGF23, MRC1, HERC2, NPR3, ADAD1, OVOL1, STAT6, RXRB, PGAP1, PSAP, NCOA5, KIF1C, PRKACA, PFDN5, AHR, FGA, TEX14, PTGS2, RNF141, AKR1A1,
EVX2, CCNB2, PTPRJ, FZD4, RPL29, FIGN, PROP1, NXF2, KPNA6, MXI1, TDRD7, NRARP, ATP2B2, CUX1, NR5A2, ITPA, BBS2, PARL, ZNF318, RSPO2, MTM1, ZEB1, LHB, SMARCAD1, COL1A1,
SRD5A2, PDS5B, BMP8A, PLEKHA1, PSMC4, LFNG, CRISP1, PRKRA, ACD, IL10, DLL3, SLC19A2, TALDO1, MTHFR, HMOX1, ANTXR2, CHD5, BRD4, IZUMO1, PRSS37, KDM2B, PDGFB, CSHL1, APRT, ASB1,
HPGD, HSPD1, NKD1, ZNF148, MARCKSL1, FOXJ1, AGT, PTPN6, KCNJ6, CLN3, CACNG2, MORC1, OTX1, RLIM, ATP8B3, STK36, TSN, HIP1, UNC5C, TBPL2, ATP7A, ABCD1, GATA4, MEIOB, MCM9,
XRCC5, ADAM2, CBY1, PMS2, YBX2, TBX6, CYP17A1, ADGRG2, KMT2B, FANCC, ERRFI1, C3, ING2, TKT, CLPP, MAPK8IP2, GNAZ, SMAD5, PTCH1, MCPH1, NANOS3, AR, EPHA4, LZTS2, MSH5,
ZFP36L2, PPP5C, LPP, MSH4, GPRC6A, CPE, CCS, ARHGAP1, CEP290, AKAP1, CTTN, CDX2, WHRN, COL4A1, GADD45A, PTH2, AMHR2, PIWIL1, CATSPER4, AKT1, CHD7, GOPC, VAV1, FETUB, ESR2,
CATSPER1, THRA, CDKN2A, AIRN, TLR3, CXCL12, OTC, PADI6, VHL, LUM, TRAF3IP2, VPS54, PDGFA, NR1H2, KIF11, CHST14, ATP7B, FAM91A1, FKBP6, HSD17B4, B4GALNT1, CD9, HTR3A, BMF, SLC12A2,
SMTN, BCO2, GOLGA3, GSTK1, NPHP4, BTF3, ENTPD5, KMT2E, TDRKH, NR1D1, CNTNAP1, AFF1, GRM1, IKBKG, PITX3, OXT, NEIL1, CDK16, DICER1, ZPBP2, NRG2, CFB, COL17A1, APAF1, CELF1,
SUPV3L1, PTDSS2, SGMS1, HBZ, AGPS, DLK1, PAFAH1B2, XPA, HPRT1, TRAF6, HMGA1, CREM, HEXA, SPTBN1, RAD21, DMC1, BMP5, STC2, INS, IRS2, PCSK4, TCF21, HOXA10, CDKN2D, CDK6,
SMPD3, TOM1L2, SPEM1, VANGL2, LATS1, TYROBP, TTLL1, FKBP4, GLRA1, CYP27B1, ALX3, PLCB1, TPST1, SPACA1, NTF3, FECH, MUC16, FLNA, NUMBL, PAX6, AMPH, CHDH, NANOS2, ASTL, EXO1,
TSC22D3, PTGER2, MSMB, WNT6, HOXA13, GHRH, CDK2, STX2, KIF7, DDX4, ALDH2, PIP, PCSK6, ACTB, SGO2, LBR, IL6ST, MTMR2, B4GALT1, FMN1, TEKT4, CYP7B1, TPGS1, TNS1, NCOA1,
NR2F2, PER2, MEP1A, DPPA4, SPO11, LEPR, CXXC1, MCM8, NUP210L, RIMBP3, ATR, ARL6, KPNA1, EHD1, ELOVL5, MAB21L1, SCN8A, PHB2, XRCC6, REST, PLK4, ATP2A2, BMPR1B, ATP2B4, DNAH1,
CYP26A1, PIP5K1B, MAEL, TK1, SPTBN4, SNORD50A, CDH23, FGG, FMR1, PRND, CADM1, EPB41L2, INSL3, PTPRS, MRNIP, SYCE3, PDPK1, OTOG, H2AX, FGF9, LIPE, COMT, UBB, CHD2, ATXN2,
CNPY4, SLC26A8, DRD2, TERT, PRM3, FOXS1, ROR2, S1PR3, EIF2AK4, DAB1, SP4, SS18L1, ADRM1, CYP11B2, GGT1, RBMS1, MEI4, TRIM28, FOS, DAZ2, AQP7, CNR1, GDNF, TPST2, NKX2-2,
APC2, ARHGDIA, FOXI1, CYP11A1, WWOX, IL5, FREM1, S100A11, TDRD5, UBE2A, BMP2, FNDC3A, STRBP, EPHA1, SLC9C1, NSUN7, SLC35C1, IGF1, EMX2, VSX2, FANCA, SELENOP, WNT9B, ROPN1, TSHR,
GPC3, STUB1, HEXB, MIDN, ZNF274, NR4A1, POSTN, OPRK1, FANCD2

Link: http://www.informatics.jax.org/searches/Phat.cgi?id=MP:0005389
